HEY2 (Homo sapiens): relations recorded in curated interaction databases

HEY2 interacts with ALOX12B (BioGRID) [PMID 33961781]; ARL10 (IntAct/BioGRID) [PMID 26186194, 28514442, 33961781]; ARNT (BIND/BioGRID/HPRD) [PMID 10692439]; ASXL1 (BioGRID) [PMID 32683582]; ATXN1 (IntAct/BioGRID) [PMID 23275563]; BTRC (BioGRID) [PMID 17217622]; CARM1 (IntAct/BioGRID) [PMID 26186194, 28514442]; CASP3 (BioGRID) [PMID 17217622]; CHMP1A (IntAct/BioGRID) [PMID 28514442, 33961781]; CYSRT1 (IntAct/BioGRID) [PMID 32296183]; DERL2 (BioGRID) [PMID 24366871]; ENO1 (IntAct/BioGRID) [PMID 23414517]; FBXO45 (BioGRID) [PMID 26068074]; FHL5 (IntAct/BioGRID) [PMID 32296183]; HAND1 (BioGRID/HPRD) [PMID 10924525]; HAND2 (HPRD) [PMID 10924525]; HDAC1 (BioGRID/HPRD) [PMID 11486045]; HDAC9 (BioGRID) [PMID 11486045]; HES1 (BioGRID/HPRD) [PMID 11486045, 12548545]; HEY1 (IntAct/BioGRID) [PMID 19802006, 24366871, 26186194, 27129302, 28514442, 33961781]; HOXA1 (IntAct/BioGRID) [PMID 32296183]; HSF2BP (IntAct/BioGRID) [PMID 32296183]; HSPA1A (BioGRID) [PMID 33961781]; HSPA1B (BioGRID) [PMID 33961781]; HSPA7 (BioGRID) [PMID 33961781].
HEY2 interacts with HSPA8 (BioGRID) [PMID 33961781]; HTT (IntAct/BioGRID) [PMID 23275563]; IST1 (IntAct/BioGRID) [PMID 26186194, 28514442]; KLK7 (BioGRID) [PMID 33961781]; KRTAP1-1 (IntAct/BioGRID) [PMID 32296183]; KRTAP11-1 (IntAct/BioGRID) [PMID 32296183]; KRTAP3-1 (IntAct/BioGRID) [PMID 32296183]; KRTAP4-4 (IntAct/BioGRID) [PMID 32296183]; KRTAP5-9 (IntAct/BioGRID) [PMID 32296183]; KRTAP6-1 (IntAct/BioGRID) [PMID 32296183]; KRTAP6-2 (IntAct/BioGRID) [PMID 32296183]; KRTAP8-1 (IntAct/BioGRID) [PMID 32296183]; NCOR1 (BioGRID/HPRD) [PMID 11486045, 19995916]; PDLIM7 (IntAct/BioGRID) [PMID 32296183]; PGAM4 (BioGRID) [PMID 33961781]; PLSCR1 (IntAct/BioGRID/HPRD) [PMID 16189514]; PPBP (IntAct) [PMID 33179750]; RBPJ (BioGRID) [PMID 16682003]; RBPMS (IntAct/BioGRID) [PMID 25416956]; RPSA2 (BioGRID) [PMID 33961781]; SBSN (BioGRID) [PMID 33961781]; SEL1L (BioGRID) [PMID 24366871]; SERPINA12 (BioGRID) [PMID 33961781]; SERPINB7 (BioGRID) [PMID 33961781]; SIN3A (BioGRID/HPRD) [PMID 11486045].
HEY2 interacts with SIRT1 (IntAct/BioGRID/HPRD) [PMID 12535671]; SYVN1 (BioGRID) [PMID 24366871]; TNFSF14 (IntAct) [PMID 33179750]; TRAF1 (IntAct/BioGRID) [PMID 25416956, 32296183]; TRAF4 (IntAct/BioGRID) [PMID 32296183]; XCL1 (IntAct) [PMID 33179750].
HEY2 is in a complex with HDAC1 (CORUM) [PMID 11486045]; NCOR2 (CORUM) [PMID 11486045]; SIN3A (CORUM) [PMID 11486045].